neurofilament
Xenopus tropicalis, Gene Ontology annotations

A type of intermediate filament found in the core of neuronal axons. Neurofilaments are heteropolymers composed of three type IV polypeptides: NF-L, NF-M, and NF-H (for low, middle, and high molecular weight). Neurofilaments are responsible for the radial growth of an axon and determine axonal diameter.

Identifier: GO:0005883
Synonyms: type IV intermediate filament
Parent terms: is a intermediate filament; part of cytoplasm
Aspect: cellular component
Evidence codes: IBA biological aspect of ancestor

Genes annotated directly (1):
- nefh (neurofilament heavy chain): is active in, IBA
